microRNA set: vacuolar acidification (GO:0007035)
Species: Mus musculus
Database: miEAA, GO Annotations indirect mature

microRNAs (12):
- mmu-let-7b-5p
- mmu-miR-19b-3p
- mmu-miR-26a-5p
- mmu-miR-27a-3p
- mmu-miR-3097-3p
- mmu-miR-324-3p
- mmu-miR-329-3p
- mmu-miR-362-3p
- mmu-miR-463-3p
- mmu-miR-692
- mmu-miR-717
- mmu-miR-9-5p
